Organism: Mus musculus
Source: Alliance of Genome Resources disease annotations
Evidence codes: IEA electronic annotation

Associated genes (1):
- Tmem138 (transmembrane protein 138): implicated via orthology, IEA based on TMEM138 (Hsa)

Disease: Joubert Syndrome 16
A Joubert syndrome characterized by molar tooth sign on brain imaging, oculomotor apraxia, variable coloboma, and rare kidney involvement that has material basis in homozygous mutation in the TMEM138 gene on chromosome 11q.
Identifier: DOID:0110985
Synonyms: JBTS16; TMEM138-RELATED CONDITION
Parent terms: is a Joubert syndrome
